microRNA set: mossy fiber rosette (GO:0097471)
Species: Mus musculus
Database: miEAA, GO Annotations indirect mature

microRNAs (2):
mmu-let-7b-5p, mmu-miR-425-5p
